Organism: Homo sapiens
Source: miEAA, GO Annotations indirect mature

microRNAs (892):
hsa-miR-4713-3p, hsa-miR-1908-5p, hsa-miR-6862-3p, hsa-miR-205-5p, hsa-miR-30c-1-3p, hsa-miR-626, hsa-miR-2110, hsa-miR-362-3p, hsa-miR-335-3p, hsa-miR-6748-3p, hsa-miR-1912-3p, hsa-miR-5702, hsa-miR-4649-3p, hsa-miR-4667-5p, hsa-miR-19b-2-5p, hsa-miR-138-5p, hsa-miR-1185-2-3p, hsa-miR-3942-3p, hsa-miR-3125, hsa-miR-4524a-3p, hsa-miR-8064, hsa-miR-3144-5p, hsa-miR-127-5p, hsa-miR-153-3p, hsa-miR-328-3p,
hsa-miR-605-5p, hsa-miR-6832-3p, hsa-miR-6739-5p, hsa-miR-4255, hsa-miR-186-5p, hsa-miR-320d, hsa-miR-200a-5p, hsa-miR-324-5p, hsa-miR-6834-5p, hsa-miR-488-3p, hsa-miR-195-3p, hsa-miR-769-5p, hsa-miR-1260a, hsa-miR-501-5p, hsa-miR-491-5p, hsa-miR-1910-3p, hsa-miR-3190-3p, hsa-miR-3928-3p, hsa-miR-4518, hsa-miR-3173-3p, hsa-miR-3686, hsa-miR-17-3p, hsa-miR-4699-5p, hsa-miR-4696, hsa-miR-6731-5p,
hsa-miR-4525, hsa-miR-122-5p, hsa-miR-578, hsa-miR-4477a, hsa-miR-5193, hsa-miR-7114-3p, hsa-miR-5195-3p, hsa-miR-609, hsa-miR-185-5p, hsa-miR-6720-5p, hsa-miR-6891-5p, hsa-miR-4446-5p, hsa-miR-616-5p, hsa-miR-6833-3p, hsa-miR-181d-5p, hsa-miR-194-3p, hsa-miR-6745, hsa-miR-1302, hsa-miR-133a-5p, hsa-miR-25-3p, hsa-miR-4489, hsa-miR-26b-5p, hsa-miR-27b-5p, hsa-miR-125b-5p, hsa-miR-3191-5p,
hsa-miR-4429, hsa-miR-939-3p, hsa-miR-6780b-5p, hsa-miR-3149, hsa-miR-3118, hsa-miR-1257, hsa-miR-33a-5p, hsa-miR-4260, hsa-miR-3182, hsa-miR-223-5p, hsa-miR-6884-5p, hsa-miR-6792-3p, hsa-miR-5583-5p, hsa-miR-4640-3p, hsa-miR-376a-5p, hsa-miR-342-5p, hsa-miR-561-5p, hsa-miR-4778-3p, hsa-miR-510-5p, hsa-miR-3612, hsa-miR-6807-3p, hsa-miR-4519, hsa-miR-624-3p, hsa-miR-532-5p, hsa-miR-765,
hsa-miR-3675-5p, hsa-miR-8068, hsa-miR-3671, hsa-miR-802, hsa-miR-520f-5p, hsa-miR-3156-3p, hsa-miR-3185, hsa-miR-6832-5p, hsa-miR-3144-3p, hsa-miR-155-5p, hsa-miR-4654, hsa-miR-6760-5p, hsa-miR-607, hsa-miR-15a-5p, hsa-miR-558, hsa-miR-149-5p, hsa-miR-199a-5p, hsa-miR-3183, hsa-miR-4667-3p, hsa-let-7d-5p, hsa-miR-320c, hsa-miR-518d-3p, hsa-miR-6851-5p, hsa-miR-6825-3p, hsa-let-7e-5p,
hsa-miR-1911-5p, hsa-miR-3143, hsa-miR-200c-3p, hsa-miR-4652-5p, hsa-miR-567, hsa-miR-6165, hsa-miR-4300, hsa-miR-4301, hsa-miR-3188, hsa-miR-885-5p, hsa-miR-6090, hsa-miR-6787-3p, hsa-miR-450b-3p, hsa-miR-4262, hsa-miR-142-3p, hsa-miR-1249-5p, hsa-miR-7109-5p, hsa-miR-3139, hsa-miR-605-3p, hsa-miR-324-3p, hsa-miR-548aa, hsa-miR-7106-5p, hsa-miR-203a-3p, hsa-miR-5581-5p, hsa-miR-4474-3p,
hsa-miR-16-5p, hsa-miR-30a-3p, hsa-miR-548aj-3p, hsa-miR-508-3p, hsa-miR-6809-3p, hsa-miR-6786-3p, hsa-miR-6827-5p, hsa-miR-1238-5p, hsa-miR-192-3p, hsa-miR-634, hsa-miR-8062, hsa-miR-6510-3p, hsa-miR-620, hsa-miR-132-3p, hsa-let-7f-1-3p, hsa-miR-4789-5p, hsa-miR-4662a-5p, hsa-miR-371a-5p, hsa-miR-297, hsa-miR-4659a-3p, hsa-miR-7849-3p, hsa-miR-1294, hsa-miR-8066, hsa-miR-6876-5p, hsa-miR-3692-5p,
hsa-miR-4528, hsa-miR-19b-1-5p, hsa-miR-8089, hsa-miR-181c-5p, hsa-miR-7-1-3p, hsa-miR-372-5p, hsa-miR-7154-3p, hsa-miR-4750-3p, hsa-miR-6816-5p, hsa-let-7f-5p, hsa-miR-2467-3p, hsa-miR-122b-5p, hsa-miR-300, hsa-miR-425-5p, hsa-miR-2276-3p, hsa-miR-4693-3p, hsa-miR-7854-3p, hsa-miR-4282, hsa-miR-643, hsa-miR-3928-5p, hsa-miR-484, hsa-miR-3124-3p, hsa-miR-584-5p, hsa-miR-9-3p, hsa-miR-6860,
hsa-miR-30d-5p, hsa-miR-28-5p, hsa-miR-4316, hsa-miR-5580-3p, hsa-miR-6861-5p, hsa-miR-4692, hsa-miR-330-5p, hsa-miR-4748, hsa-miR-6875-3p, hsa-miR-6808-5p, hsa-miR-758-5p, hsa-miR-6127, hsa-miR-3929, hsa-miR-363-3p, hsa-miR-525-3p, hsa-miR-4768-3p, hsa-miR-6888-5p, hsa-miR-3152-3p, hsa-miR-196a-5p, hsa-miR-4445-5p, hsa-miR-3924, hsa-miR-150-3p, hsa-miR-130a-5p, hsa-miR-8485, hsa-miR-585-5p,
hsa-miR-5189-5p, hsa-miR-144-3p, hsa-miR-4298, hsa-miR-5197-5p, hsa-miR-423-3p, hsa-miR-29a-5p, hsa-miR-3941, hsa-miR-3976, hsa-miR-374b-5p, hsa-miR-193b-5p, hsa-miR-548aq-3p, hsa-miR-4789-3p, hsa-miR-7-5p, hsa-miR-548t-3p, hsa-miR-1277-5p, hsa-miR-665, hsa-miR-19a-5p, hsa-miR-4482-3p, hsa-miR-1-3p, hsa-miR-4695-5p, hsa-miR-532-3p, hsa-miR-432-3p, hsa-miR-636, hsa-miR-3689d, hsa-miR-6810-3p,
hsa-miR-568, hsa-miR-6129, hsa-let-7b-5p, hsa-miR-1256, hsa-miR-218-2-3p, hsa-miR-96-5p, hsa-miR-4668-5p, hsa-miR-3618, hsa-miR-105-5p, hsa-miR-943, hsa-miR-4509, hsa-miR-4769-5p, hsa-miR-10a-5p, hsa-miR-4761-3p, hsa-miR-937-5p, hsa-miR-4530, hsa-miR-488-5p, hsa-miR-126-5p, hsa-miR-326, hsa-miR-664a-3p, hsa-miR-199a-3p, hsa-miR-6747-3p, hsa-miR-499b-5p, hsa-miR-3665, hsa-miR-769-3p,
hsa-miR-302a-5p, hsa-miR-6784-3p, hsa-miR-7155-5p, hsa-miR-4644, hsa-miR-561-3p, hsa-miR-182-5p, hsa-miR-6777-5p, hsa-miR-4641, hsa-miR-6077, hsa-miR-6738-3p, hsa-miR-873-3p, hsa-miR-6512-5p, hsa-miR-625-5p, hsa-miR-455-3p, hsa-miR-129-1-3p, hsa-miR-524-3p, hsa-miR-3148, hsa-miR-4648, hsa-miR-34c-3p, hsa-miR-548aw, hsa-miR-3672, hsa-miR-5681a, hsa-miR-3613-3p, hsa-miR-128-3p, hsa-miR-32-5p,
hsa-miR-1281, hsa-miR-5692b, hsa-miR-570-3p, hsa-miR-485-5p, hsa-miR-4490, hsa-miR-548g-5p, hsa-miR-7162-5p, hsa-miR-520d-5p, hsa-miR-30a-5p, hsa-miR-6835-3p, hsa-miR-551b-5p, hsa-miR-2467-5p, hsa-miR-628-5p, hsa-miR-10b-5p, hsa-miR-450a-2-3p, hsa-miR-4756-5p, hsa-miR-378a-3p, hsa-miR-6134, hsa-miR-191-5p, hsa-miR-3129-3p, hsa-miR-603, hsa-miR-544a, hsa-miR-1184, hsa-miR-4659b-3p, hsa-miR-7160-5p,
hsa-miR-5682, hsa-miR-212-3p, hsa-miR-6871-5p, hsa-miR-34a-5p, hsa-let-7b-3p, hsa-miR-516a-3p, hsa-miR-1270, hsa-miR-548s, hsa-miR-196a-3p, hsa-miR-663a, hsa-miR-106b-3p, hsa-miR-4716-3p, hsa-miR-92b-3p, hsa-miR-138-2-3p, hsa-miR-4478, hsa-miR-4306, hsa-miR-548n, hsa-miR-4531, hsa-miR-6781-3p, hsa-miR-6797-5p, hsa-miR-7515, hsa-miR-6807-5p, hsa-miR-3611, hsa-miR-6822-5p, hsa-miR-6870-3p,
hsa-miR-1343-5p, hsa-miR-5196-5p, hsa-miR-4699-3p, hsa-miR-335-5p, hsa-miR-6770-3p, hsa-miR-761, hsa-miR-940, hsa-miR-4538, hsa-miR-4712-5p, hsa-miR-218-5p, hsa-miR-6131, hsa-miR-4436b-5p, hsa-miR-6499-3p, hsa-miR-506-3p, hsa-miR-370-3p, hsa-miR-8063, hsa-miR-5197-3p, hsa-miR-1248, hsa-miR-4277, hsa-miR-4698, hsa-miR-23c, hsa-miR-633, hsa-miR-4772-3p, hsa-miR-513a-3p, hsa-miR-1827,
hsa-miR-31-5p, hsa-miR-651-3p, hsa-miR-516b-3p, hsa-miR-5094, hsa-miR-6880-3p, hsa-miR-4297, hsa-miR-4774-5p, hsa-miR-6795-3p, hsa-miR-6849-3p, hsa-miR-496, hsa-miR-6890-3p, hsa-miR-361-5p, hsa-miR-448, hsa-miR-3920, hsa-miR-3179, hsa-let-7g-3p, hsa-miR-1246, hsa-miR-6133, hsa-miR-6859-3p, hsa-miR-5011-5p, hsa-miR-6868-3p, hsa-miR-367-3p, hsa-miR-3176, hsa-miR-6716-5p, hsa-miR-589-3p,
hsa-miR-195-5p, hsa-miR-4665-5p, hsa-miR-4768-5p, hsa-miR-3153, hsa-miR-133b, hsa-miR-552-5p, hsa-miR-5586-3p, hsa-miR-29b-3p, hsa-miR-377-3p, hsa-miR-4707-5p, hsa-miR-3619-5p, hsa-miR-891a-3p, hsa-miR-1303, hsa-miR-217-5p, hsa-miR-3714, hsa-miR-26a-5p, hsa-miR-222-3p, hsa-miR-650, hsa-miR-5697, hsa-miR-6875-5p, hsa-miR-3117-5p, hsa-miR-4329, hsa-miR-548d-3p, hsa-miR-432-5p, hsa-miR-143-3p,
hsa-miR-548ah-3p, hsa-miR-183-3p, hsa-miR-6512-3p, hsa-miR-6856-5p, hsa-miR-6859-5p, hsa-miR-548l, hsa-miR-1301-5p, hsa-miR-6778-5p, hsa-miR-4722-3p, hsa-miR-6772-5p, hsa-miR-520h, hsa-miR-222-5p, hsa-miR-4705, hsa-miR-6130, hsa-miR-1297, hsa-miR-3160-3p, hsa-miR-4263, hsa-miR-6840-3p, hsa-miR-98-5p, hsa-miR-3912-3p, hsa-miR-29c-3p, hsa-miR-373-5p, hsa-miR-181b-5p, hsa-miR-181a-2-3p, hsa-miR-4307,
hsa-miR-876-3p, hsa-miR-4533, hsa-miR-6864-3p, hsa-miR-4793-3p, hsa-miR-8077, hsa-miR-6818-5p, hsa-miR-6071, hsa-miR-424-5p, hsa-miR-520g-3p, hsa-miR-6887-3p, hsa-miR-4723-3p, hsa-miR-4328, hsa-miR-4304, hsa-miR-1200, hsa-miR-5572, hsa-miR-4643, hsa-miR-107, hsa-miR-939-5p, hsa-miR-6893-5p, hsa-miR-5003-5p, hsa-miR-192-5p, hsa-miR-3191-3p, hsa-miR-6509-5p, hsa-miR-1229-3p, hsa-miR-4485-5p,
hsa-miR-556-5p, hsa-miR-6079, hsa-miR-759, hsa-miR-544b, hsa-miR-6764-3p, hsa-miR-6076, hsa-miR-576-5p, hsa-miR-671-5p, hsa-miR-2113, hsa-miR-4271, hsa-miR-1295b-5p, hsa-miR-3916, hsa-miR-6872-5p, hsa-miR-1185-1-3p, hsa-miR-1307-3p, hsa-miR-412-3p, hsa-miR-548j-3p, hsa-miR-7844-5p, hsa-miR-19b-3p, hsa-miR-6787-5p, hsa-miR-6814-3p, hsa-miR-920, hsa-miR-7159-3p, hsa-miR-3140-5p, hsa-miR-6876-3p,
hsa-miR-363-5p, hsa-miR-375-3p, hsa-miR-8085, hsa-miR-4765, hsa-miR-4770, hsa-miR-506-5p, hsa-miR-5571-5p, hsa-miR-503-5p, hsa-miR-4324, hsa-miR-373-3p, hsa-miR-4801, hsa-miR-548aj-5p, hsa-miR-3065-3p, hsa-miR-329-5p, hsa-miR-4499, hsa-miR-4289, hsa-miR-151a-3p, hsa-miR-346, hsa-miR-644a, hsa-miR-6794-5p, hsa-miR-4487, hsa-miR-6502-5p, hsa-miR-1285-3p, hsa-miR-6867-5p, hsa-miR-6870-5p,
hsa-miR-5683, hsa-miR-6873-3p, hsa-miR-6857-3p, hsa-miR-6798-5p, hsa-miR-675-3p, hsa-miR-4501, hsa-miR-873-5p, hsa-miR-6778-3p, hsa-miR-6511a-3p, hsa-miR-410-3p, hsa-miR-637, hsa-miR-409-5p, hsa-miR-224-5p, hsa-miR-6864-5p, hsa-miR-5010-3p, hsa-miR-5692a, hsa-miR-93-3p, hsa-miR-4327, hsa-miR-6766-5p, hsa-miR-4797-5p, hsa-miR-183-5p, hsa-miR-1182, hsa-miR-6788-5p, hsa-miR-193b-3p, hsa-miR-875-5p,
hsa-miR-493-3p, hsa-miR-5693, hsa-miR-3130-3p, hsa-miR-7977, hsa-miR-6728-3p, hsa-miR-503-3p, hsa-miR-33a-3p, hsa-miR-3150b-3p, hsa-miR-3180, hsa-let-7a-2-3p, hsa-miR-6766-3p, hsa-miR-6802-3p, hsa-let-7a-5p, hsa-miR-548x-5p, hsa-miR-133a-3p, hsa-miR-296-3p, hsa-miR-5088-3p, hsa-miR-19a-3p, hsa-miR-6872-3p, hsa-miR-6892-3p, hsa-miR-6769b-3p, hsa-miR-205-3p, hsa-miR-6733-5p, hsa-miR-206, hsa-miR-4465,
hsa-miR-4672, hsa-miR-4755-5p, hsa-miR-7111-3p, hsa-miR-6828-3p, hsa-miR-3126-5p, hsa-miR-6083, hsa-miR-3196, hsa-miR-6806-3p, hsa-miR-516b-5p, hsa-miR-1226-3p, hsa-miR-3675-3p, hsa-miR-548ac, hsa-miR-7847-3p, hsa-miR-877-3p, hsa-miR-4708-3p, hsa-miR-4688, hsa-miR-1266-5p, hsa-miR-1180-5p, hsa-miR-661, hsa-miR-6751-5p, hsa-miR-1910-5p, hsa-miR-4684-5p, hsa-miR-215-5p, hsa-miR-552-3p, hsa-miR-548as-3p,
hsa-miR-6823-5p, hsa-miR-188-3p, hsa-miR-5698, hsa-miR-6783-5p, hsa-miR-1260b, hsa-miR-9-5p, hsa-miR-548h-3p, hsa-miR-744-5p, hsa-miR-548f-5p, hsa-miR-4747-5p, hsa-miR-4476, hsa-miR-3202, hsa-miR-493-5p, hsa-miR-518f-3p, hsa-let-7a-3p, hsa-miR-5003-3p, hsa-miR-512-5p, hsa-miR-1205, hsa-miR-6756-5p, hsa-miR-4719, hsa-miR-511-3p, hsa-miR-423-5p, hsa-miR-6804-3p, hsa-miR-186-3p, hsa-miR-4691-5p,
hsa-miR-4642, hsa-miR-6507-3p, hsa-miR-338-5p, hsa-let-7i-3p, hsa-miR-216a-5p, hsa-miR-93-5p, hsa-miR-6873-5p, hsa-miR-1909-3p, hsa-miR-4439, hsa-miR-99a-5p, hsa-miR-3158-5p, hsa-miR-34a-3p, hsa-miR-4514, hsa-miR-204-5p, hsa-miR-6758-5p, hsa-miR-23a-3p, hsa-miR-4510, hsa-miR-214-3p, hsa-miR-29a-3p, hsa-miR-6803-5p, hsa-miR-3529-3p, hsa-miR-4678, hsa-miR-1237-3p, hsa-miR-3175, hsa-miR-539-3p,
hsa-miR-3162-3p, hsa-miR-767-5p, hsa-miR-409-3p, hsa-miR-145-5p, hsa-miR-146a-5p, hsa-miR-3680-3p, hsa-miR-3074-5p, hsa-miR-376a-2-5p, hsa-miR-320b, hsa-miR-3975, hsa-miR-92a-2-5p, hsa-miR-4687-5p, hsa-miR-16-2-3p, hsa-miR-134-5p, hsa-miR-513c-3p, hsa-miR-4724-5p, hsa-miR-563, hsa-miR-194-5p, hsa-miR-6749-3p, hsa-miR-30c-2-3p, hsa-miR-6736-3p, hsa-miR-3688-5p, hsa-miR-26a-1-3p, hsa-miR-4453, hsa-miR-296-5p,
hsa-let-7c-5p, hsa-miR-766-3p, hsa-miR-3180-3p, hsa-miR-6817-3p, hsa-miR-30c-5p, hsa-miR-34b-5p, hsa-miR-524-5p, hsa-miR-4283, hsa-miR-3160-5p, hsa-miR-4722-5p, hsa-miR-4731-3p, hsa-miR-92a-3p, hsa-miR-1295a, hsa-miR-518c-5p, hsa-miR-581, hsa-miR-34b-3p, hsa-miR-221-3p, hsa-miR-6781-5p, hsa-miR-181a-5p, hsa-miR-545-5p, hsa-miR-6730-5p, hsa-miR-3177-5p, hsa-miR-4695-3p, hsa-miR-331-3p, hsa-miR-4743-3p,
hsa-miR-4433a-3p, hsa-miR-5002-3p, hsa-miR-4733-5p, hsa-miR-98-3p, hsa-miR-4287, hsa-miR-30b-5p, hsa-miR-548bb-3p, hsa-miR-6750-5p, hsa-miR-6889-5p, hsa-miR-383-3p, hsa-miR-100-5p, hsa-miR-185-3p, hsa-miR-4685-3p, hsa-miR-3926, hsa-miR-6741-3p, hsa-miR-602, hsa-miR-101-3p, hsa-miR-200a-3p, hsa-miR-452-5p, hsa-miR-3973, hsa-miR-4782-3p, hsa-miR-548am-3p, hsa-miR-320a-3p, hsa-miR-139-5p, hsa-miR-466,
hsa-miR-4729, hsa-miR-18a-5p, hsa-miR-33b-5p, hsa-miR-6510-5p, hsa-miR-30e-5p, hsa-miR-3915, hsa-miR-548e-5p, hsa-miR-23b-3p, hsa-miR-4663, hsa-miR-4724-3p, hsa-miR-770-5p, hsa-miR-6880-5p, hsa-miR-382-3p, hsa-miR-6727-3p, hsa-miR-1253, hsa-miR-6088, hsa-miR-518b, hsa-miR-4723-5p, hsa-miR-5010-5p, hsa-miR-526b-5p, hsa-miR-149-3p, hsa-miR-4668-3p, hsa-miR-4303, hsa-miR-4779, hsa-miR-29b-1-5p,
hsa-miR-3943, hsa-miR-424-3p, hsa-miR-329-3p, hsa-miR-4784, hsa-miR-505-5p, hsa-miR-129-5p, hsa-miR-4727-5p, hsa-miR-18a-3p, hsa-miR-7-2-3p, hsa-miR-548z, hsa-miR-331-5p, hsa-miR-548an, hsa-miR-507, hsa-miR-708-5p, hsa-miR-656-3p, hsa-miR-490-3p, hsa-miR-3613-5p, hsa-miR-7109-3p, hsa-miR-508-5p, hsa-miR-135b-3p, hsa-miR-2682-3p, hsa-miR-1275, hsa-miR-15b-5p, hsa-miR-219a-5p, hsa-miR-4769-3p,
hsa-miR-1252-3p, hsa-miR-148b-3p, hsa-miR-147a, hsa-miR-577, hsa-miR-18b-5p, hsa-miR-5584-3p, hsa-miR-2116-5p, hsa-miR-548x-3p, hsa-miR-4464, hsa-miR-7853-5p, hsa-miR-6797-3p, hsa-let-7f-2-3p, hsa-miR-483-5p, hsa-miR-573, hsa-miR-942-5p, hsa-miR-548c-3p, hsa-miR-6511b-3p, hsa-miR-6516-5p, hsa-miR-6893-3p, hsa-miR-518a-3p, hsa-miR-6878-5p, hsa-miR-342-3p, hsa-miR-302b-5p, hsa-miR-3664-3p, hsa-miR-7110-3p,
hsa-miR-1296-5p, hsa-miR-198, hsa-miR-22-5p, hsa-miR-302d-5p, hsa-miR-5696, hsa-miR-140-3p, hsa-miR-4302, hsa-miR-8075, hsa-miR-2681-5p, hsa-miR-4725-3p, hsa-miR-4443, hsa-miR-4638-5p, hsa-miR-1321, hsa-miR-4700-5p, hsa-miR-9500, hsa-miR-4652-3p, hsa-miR-374a-5p, hsa-miR-485-3p, hsa-miR-4739, hsa-miR-518c-3p, hsa-miR-2115-3p, hsa-miR-5692c, hsa-miR-583, hsa-miR-450b-5p, hsa-miR-615-3p,
hsa-miR-6511a-5p, hsa-miR-223-3p, hsa-miR-449a, hsa-miR-3136-5p, hsa-miR-4666a-3p, hsa-miR-557, hsa-miR-27b-3p, hsa-miR-639, hsa-miR-3615, hsa-miR-660-3p, hsa-miR-6515-5p, hsa-miR-548ae-3p, hsa-miR-3606-3p, hsa-miR-483-3p, hsa-miR-302c-5p, hsa-miR-381-3p, hsa-miR-6801-3p, hsa-miR-7108-5p, hsa-miR-1468-3p, hsa-miR-30e-3p, hsa-miR-103a-3p, hsa-miR-380-5p, hsa-miR-211-5p, hsa-miR-1304-3p, hsa-miR-21-5p,
hsa-miR-30d-3p, hsa-miR-3187-5p, hsa-miR-191-3p, hsa-miR-1233-5p, hsa-miR-6817-5p, hsa-miR-4766-5p, hsa-miR-8065, hsa-miR-6810-5p, hsa-miR-612, hsa-miR-124-3p, hsa-miR-190a-3p, hsa-miR-6722-3p, hsa-miR-627-3p, hsa-miR-6846-3p, hsa-miR-4524b-3p, hsa-miR-299-5p, hsa-miR-5591-5p, hsa-miR-27a-3p, hsa-miR-6830-5p, hsa-miR-214-5p, hsa-miR-369-3p, hsa-miR-548ap-3p, hsa-miR-6743-5p, hsa-miR-3910, hsa-miR-371b-5p,
hsa-miR-638, hsa-miR-543, hsa-miR-4284, hsa-miR-619-3p, hsa-miR-20a-3p, hsa-miR-6726-5p, hsa-miR-99b-3p, hsa-miR-7111-5p, hsa-miR-623, hsa-miR-7162-3p, hsa-miR-5192, hsa-miR-24-3p, hsa-miR-4694-3p, hsa-miR-4467, hsa-miR-184, hsa-miR-4744, hsa-miR-5006-3p

microRNA set: positive regulation of cell differentiation (GO:0045597)
